Organism: Caenorhabditis elegans
Source: WormBase anatomy annotations

Genes expressed here (2):
- cog-1 (Homeobox domain-containing protein): WBPaper00005610
- tat-6 (Phospholipid-transporting ATPase): WBPaper00062065

Structure: anterior spermathecal-uterine core cell
A syncytium cell that forms a plug in maturing spemathecal-uterine valve of anterior gonad arm.
Identifier: WBbt:0006868
Parent terms: is a spermathecal-uterine core cell; part of anterior spermathecal-uterine junction
